Pathway: Glycoconjugate metabolism (GLYCJM)
Species: Drosophila melanogaster
Database: FlyBase metabolic pathways
Identifier: FBgg0002137
Child terms with annotated genes: Gpi-anchor protein biosynthesis (GPIANB) (26); Protein n-glycosylation (PGASN) (43); Heparan sulfate proteoglycan catabolism (GAHSC) (7); Protein o-glycosylation (POGLY) (46); Dolichyl-phosphate mannose biosynthesis (DOLMAN) (3); Glucosylceramide biosynthesis (GLUCEB) (9); Dolichyl phosphate biosynthesis (DOLPB) (5); Chondroitin sulfate proteoglycan catabolism (GACSC) (3)

Gpi-anchor protein biosynthesis (GPIANB) (26):
- GAA1 (Glycosylphosphatidylinositol anchor attachment 1)
- PGAP1 (Post-GPI attachment to proteins 1)
- PGAP2 (Post-GPI attachment to proteins 2)
- PGAP3 (Post-GPI attachment to proteins 3)
- PGAP5 (Post-GPI attachment to proteins 5)
- PIG-A (Phosphatidylinositol glycan anchor biosynthesis class A)
- PIG-B (Phosphatidylinositol glycan anchor biosynthesis class B)
- PIG-C (Phosphatidylinositol glycan anchor biosynthesis class C)
- PIG-F (Phosphatidylinositol glycan anchor biosynthesis class F)
- PIG-G (Phosphatidylinositol glycan anchor biosynthesis class G)
- PIG-H (Phosphatidylinositol glycan anchor biosynthesis class H)
- PIG-K (Phosphatidylinositol glycan anchor biosynthesis class K)
- PIG-L (Phosphatidylinositol glycan anchor biosynthesis class L)
- PIG-M (Phosphatidylinositol glycan anchor biosynthesis class M)
- PIG-N (Phosphatidylinositol glycan anchor biosynthesis class N)
- PIG-O (Phosphatidylinositol glycan anchor biosynthesis class O)
- PIG-P (Phosphatidylinositol glycan anchor biosynthesis class P)
- PIG-Q (Phosphatidylinositol glycan anchor biosynthesis class Q)
- PIG-S (Phosphatidylinositol glycan anchor biosynthesis class S)
- PIG-T (Phosphatidylinositol glycan anchor biosynthesis class T)
- PIG-U (Phosphatidylinositol glycan anchor biosynthesis class U)
- PIG-V (Phosphatidylinositol glycan anchor biosynthesis class V)
- PIG-Wa (Phosphatidylinositol glycan anchor biosynthesis class W a)
- PIG-Wb (Phosphatidylinositol glycan anchor biosynthesis class W b)
- PIG-X (Phosphatidylinositol glycan anchor biosynthesis class X)
- PIG-Z (Phosphatidylinositol glycan anchor biosynthesis class Z)

Protein n-glycosylation (PGASN) (43):
Alg1, Alg10, Alg11, Alg12, Alg13, Alg14, Alg2, Alg3, Alg7, Alg9, alpha-Man-Ia, alpha-Man-Ib, alpha-Man-IIa, alpha-Man-IIb, beta4GalNAcTA, CG31460, CG3149, CG33303, CG33774, CG3792, CG9662, Dad1, fdl, FucT6, FucTA,
GalT1, GCS1, GCS2alpha, GCS2beta, GlcAT-P, GlcAT-S, gny, kud, Mgat1, Mgat2, Ost48, OstDelta, Ostgamma, SiaT, Stt3A, Stt3B, wol, xit

Heparan sulfate proteoglycan catabolism (GAHSC) (7):
- betaGlu (beta glucuronidase)
- CG18278 (uncharacterized protein)
- Hgsnat (Heparan-alpha-glucosaminide N-acetyltransferase)
- Ids (Iduronate 2-sulfatase)
- Idua (alpha-L-iduronidase)
- Naglu (N-acetyl-alpha-glucosaminidase)
- Sgsh (N-sulfoglucosamine sulfohydrolase)

Protein o-glycosylation (POGLY) (46):
O-fut2 Tmtc1 rt Pgant1 beta4GalT7 Hs3st-A ttv Pgant5 O-fut1 Pgant8 Hs2st Pgant35A Eogt GlcAT-I C1GalTA Hs6st sfl Pgant4 botv beta3GalTII Xxylt CG31743 shams Pgant2 Hs3st-B
Hsepi Pgant9 oxt Oga sotv fng Tmtc4 Chpf Pgant6 GlcAT-P CG31915 tw Tmtc2 Chsy sxc Pgant7 Pgant3 rumi Csgalnact Plod Tmtc3

Dolichyl-phosphate mannose biosynthesis (DOLMAN) (3):
Dpm3, Dpm1, Dpm2

Glucosylceramide biosynthesis (GLUCEB) (9):
alpha4GT1, beta4GalNAcTA, beta4GalNAcTB, brn, egh, GABPI, GlcAT-P, GlcAT-S, GlcT

Dolichyl phosphate biosynthesis (DOLPB) (5):
- CG11200 (uncharacterized protein)
- CG7840 (uncharacterized protein)
- Dhdds (Dehydrodolichyl diphosphate synthase subunit)
- Dolk (Dolichol kinase)
- Tango14 (Transport and Golgi organization 14)

Chondroitin sulfate proteoglycan catabolism (GACSC) (3):
betaGlu Hexo1 Hexo2
